GO term: release of sequestered calcium ion into cytosol by sarcoplasmic reticulum
Species: Danio rerio
Database: Gene Ontology annotations
Description: The process in which the release of sequestered calcium ion by sarcoplasmic reticulum into cytosol occurs via calcium release channels.
Identifier: GO:0014808
Parent terms: is a sarcoplasmic reticulum calcium ion transport; is a release of sequestered calcium ion into cytosol by endoplasmic reticulum
Aspect: biological process
Evidence codes: IBA biological aspect of ancestor

Genes annotated directly (3):
- ryr1b (ryanodine receptor 1b (skeletal)): involved in, IBA
- si:ch211-266g18.10 (si:ch211-266g18.10): involved in, IBA
- tmem38a (transmembrane protein 38A): involved in, IBA
